GO term: vitamin E binding
Species: Sus scrofa
Database: Gene Ontology annotations
Description: Binding to a vitamin E, tocopherol, which includes a series of eight structurally similar compounds. Alpha-tocopherol is the most active form in humans and is a powerful biological antioxidant.
Identifier: GO:0008431
Synonyms: tocopherol binding
Parent terms: is a vitamin binding; is a heterocyclic compound binding
Aspect: molecular function
Evidence codes: IBA biological aspect of ancestor; IEA electronic annotation

Genes annotated directly (1):
- AFM (afamin): enables, IBA; IEA
